G-protein coupled receptor 31 (GPR31)
Therapeutic Target Database, literature-reported target

Gene: GPR31
Synonyms: 12-HETER; 12-(S)-hydroxy-5,8,10,14-eicosatetraenoic acid receptor; 12-(S)-HETE receptor
Function: High-affinity receptor for 12-(S)-hydroxy-5,8,10,14-eicosatetraenoic acid (12-S-HETE). 12-(S)-HETE is an arachidonic acid metabolite secreted by platelets and tumor cells, and known to induce endothelial cells retraction allowing invasive cell access to the subendothelial matrix, which is a critical step for extravasation or metastasis. Ligand-binding lead to activation of ERK1/2 (MAPK3/MAPK1), MEK, and NF-kappa-B.

Drugs by highest clinical status
Investigative: 12S-HETE (agonist)
